PBAF complex subunits
Homo sapiens, HGNC gene groups

References: PMID:11078522, PMID:22442726.

Identifier: HGNC group 1605
Parent terms: subgroup of SWI/SNF related BAF chromatin remodeling complexes

Members (15):
- ACTL6B (actin like 6B)
- SMARCA4 (SWI/SNF related BAF chromatin remodeling complex subunit ATPase 4)
- SMARCE1 (SWI/SNF related BAF chromatin remodeling complex subunit E1)
- SMARCC2 (SWI/SNF related BAF chromatin remodeling complex subunit C2)
- ARID2 (AT-rich interaction domain 2)
- SMARCD1 (SWI/SNF related BAF chromatin remodeling complex subunit D1)
- SMARCC1 (SWI/SNF related BAF chromatin remodeling complex subunit C1)
- ACTB (actin beta)
- PHF10 (PHD finger protein 10)
- PBRM1 (polybromo 1)
- SMARCD2 (SWI/SNF related BAF chromatin remodeling complex subunit D2)
- SMARCB1 (SWI/SNF related BAF chromatin remodeling complex subunit B1)
- ACTL6A (actin like 6A)
- BRD7 (bromodomain containing 7)
- SMARCD3 (SWI/SNF related BAF chromatin remodeling complex subunit D3)
